GO term: regulation of proteasomal ubiquitin-dependent protein catabolic process
Species: Xenopus laevis
Database: Gene Ontology annotations
Description: Any process that modulates the frequency, rate or extent of the breakdown of a protein or peptide by hydrolysis of its peptide bonds, initiated by the covalent attachment of ubiquitin, and mediated by the proteasome.
Identifier: GO:0032434
Parent terms: is a regulation of proteasomal protein catabolic process; is a regulation of ubiquitin-dependent protein catabolic process
Regulates: regulates proteasome-mediated ubiquitin-dependent protein catabolic process
Child terms with annotated genes: negative regulation of proteasomal ubiquitin-dependent protein catabolic process (3); positive regulation of proteasomal ubiquitin-dependent protein catabolic process (1)
Aspect: biological process
Evidence codes: IEA electronic annotation

Genes annotated directly (2):
- dda1.L (DET1 and DDB1 associated 1 L homeolog): acts upstream of or within, IEA
- dda1 (DET1- and DDB1-associated protein 1 a): acts upstream of or within, IEA

Further genes annotated to more specific terms (4):
- klhl40.S (kelch like family member 40 S homeolog)
- bag6.S (BAG cochaperone 6 S homeolog)
- bag6.L (BAG cochaperone 6 L homeolog)
- n4bp1.L (nedd4 binding protein 1 L homeolog)
